Organism: Mus musculus
Source: miEAA, GO Annotations indirect mature

microRNAs (323):
mmu-let-7a-5p, mmu-let-7b-5p, mmu-let-7c-5p, mmu-let-7d-5p, mmu-let-7e-5p, mmu-let-7f-5p, mmu-let-7g-5p, mmu-let-7i-5p, mmu-miR-101a-3p, mmu-miR-105, mmu-miR-106a-5p, mmu-miR-106b-5p, mmu-miR-10a-5p, mmu-miR-10b-5p, mmu-miR-1187, mmu-miR-1192, mmu-miR-1195, mmu-miR-1198-5p, mmu-miR-1199-5p, mmu-miR-122-5p, mmu-miR-124-3p, mmu-miR-124-5p, mmu-miR-125a-5p, mmu-miR-125b-2-3p, mmu-miR-125b-5p,
mmu-miR-1264-3p, mmu-miR-126a-5p, mmu-miR-127-3p, mmu-miR-129-1-3p, mmu-miR-129-2-3p, mmu-miR-129-5p, mmu-miR-130a-3p, mmu-miR-130b-3p, mmu-miR-132-3p, mmu-miR-133a-3p, mmu-miR-134-5p, mmu-miR-136-5p, mmu-miR-138-5p, mmu-miR-139-5p, mmu-miR-142a-3p, mmu-miR-143-3p, mmu-miR-145a-5p, mmu-miR-146a-3p, mmu-miR-146a-5p, mmu-miR-146b-5p, mmu-miR-148a-3p, mmu-miR-149-5p, mmu-miR-150-5p, mmu-miR-153-3p, mmu-miR-155-5p,
mmu-miR-15a-5p, mmu-miR-17-5p, mmu-miR-181a-5p, mmu-miR-181b-5p, mmu-miR-181c-5p, mmu-miR-181d-5p, mmu-miR-182-5p, mmu-miR-185-5p, mmu-miR-186-5p, mmu-miR-1892, mmu-miR-1894-5p, mmu-miR-1896, mmu-miR-1897-5p, mmu-miR-190a-5p, mmu-miR-1912-3p, mmu-miR-1930-5p, mmu-miR-1933-3p, mmu-miR-1941-3p, mmu-miR-1948-3p, mmu-miR-1949, mmu-miR-1953, mmu-miR-1961, mmu-miR-1971, mmu-miR-1981-5p, mmu-miR-199a-3p,
mmu-miR-19b-3p, mmu-miR-1a-3p, mmu-miR-1b-5p, mmu-miR-200a-3p, mmu-miR-200b-3p, mmu-miR-200c-3p, mmu-miR-202-3p, mmu-miR-202-5p, mmu-miR-203-3p, mmu-miR-203-5p, mmu-miR-204-5p, mmu-miR-205-5p, mmu-miR-208a-3p, mmu-miR-208a-5p, mmu-miR-208b-3p, mmu-miR-20a-5p, mmu-miR-20b-5p, mmu-miR-210-3p, mmu-miR-211-5p, mmu-miR-214-3p, mmu-miR-216b-5p, mmu-miR-218-5p, mmu-miR-219a-5p, mmu-miR-21a-5p, mmu-miR-22-3p,
mmu-miR-223-3p, mmu-miR-224-5p, mmu-miR-23a-3p, mmu-miR-23b-3p, mmu-miR-24-3p, mmu-miR-26a-5p, mmu-miR-26b-5p, mmu-miR-27a-3p, mmu-miR-27b-3p, mmu-miR-2861, mmu-miR-28a-5p, mmu-miR-28b, mmu-miR-28c, mmu-miR-290a-5p, mmu-miR-291a-3p, mmu-miR-292a-5p, mmu-miR-294-5p, mmu-miR-295-5p, mmu-miR-296-5p, mmu-miR-297a-5p, mmu-miR-297b-3p, mmu-miR-297b-5p, mmu-miR-298-5p, mmu-miR-29a-3p, mmu-miR-29b-1-5p,
mmu-miR-29b-2-5p, mmu-miR-29b-3p, mmu-miR-29c-3p, mmu-miR-301a-3p, mmu-miR-301b-3p, mmu-miR-3057-5p, mmu-miR-3058-5p, mmu-miR-3061-5p, mmu-miR-3064-5p, mmu-miR-3065-5p, mmu-miR-3074-2-3p, mmu-miR-3082-3p, mmu-miR-3082-5p, mmu-miR-3083-5p, mmu-miR-3085-3p, mmu-miR-3089-5p, mmu-miR-3095-3p, mmu-miR-3097-3p, mmu-miR-3097-5p, mmu-miR-3098-5p, mmu-miR-30a-5p, mmu-miR-30b-5p, mmu-miR-30c-5p, mmu-miR-30d-5p, mmu-miR-30e-5p,
mmu-miR-31-5p, mmu-miR-3100-5p, mmu-miR-3101-5p, mmu-miR-3104-5p, mmu-miR-3110-5p, mmu-miR-324-3p, mmu-miR-324-5p, mmu-miR-325-3p, mmu-miR-326-3p, mmu-miR-327, mmu-miR-329-3p, mmu-miR-335-3p, mmu-miR-338-3p, mmu-miR-339-3p, mmu-miR-339-5p, mmu-miR-340-5p, mmu-miR-342-5p, mmu-miR-343, mmu-miR-344b-3p, mmu-miR-344d-3p, mmu-miR-344e-3p, mmu-miR-344f-3p, mmu-miR-344f-5p, mmu-miR-3473a, mmu-miR-3473c,
mmu-miR-3475-3p, mmu-miR-34a-3p, mmu-miR-34a-5p, mmu-miR-34b-5p, mmu-miR-34c-5p, mmu-miR-350-3p, mmu-miR-3572-3p, mmu-miR-362-3p, mmu-miR-362-5p, mmu-miR-363-5p, mmu-miR-369-3p, mmu-miR-374b-5p, mmu-miR-376b-3p, mmu-miR-377-3p, mmu-miR-378b, mmu-miR-380-3p, mmu-miR-381-3p, mmu-miR-383-5p, mmu-miR-384-3p, mmu-miR-384-5p, mmu-miR-3963, mmu-miR-3968, mmu-miR-3971, mmu-miR-409-3p, mmu-miR-410-3p,
mmu-miR-410-5p, mmu-miR-425-5p, mmu-miR-431-5p, mmu-miR-433-3p, mmu-miR-433-5p, mmu-miR-434-3p, mmu-miR-434-5p, mmu-miR-448-3p, mmu-miR-448-5p, mmu-miR-450b-3p, mmu-miR-451a, mmu-miR-452-3p, mmu-miR-455-3p, mmu-miR-465a-5p, mmu-miR-465b-5p, mmu-miR-465c-5p, mmu-miR-466a-3p, mmu-miR-466a-5p, mmu-miR-466b-3p, mmu-miR-466c-3p, mmu-miR-466d-3p, mmu-miR-466d-5p, mmu-miR-466e-3p, mmu-miR-466e-5p, mmu-miR-466f,
mmu-miR-466f-3p, mmu-miR-466f-5p, mmu-miR-466h-5p, mmu-miR-466i-3p, mmu-miR-466i-5p, mmu-miR-466j, mmu-miR-466k, mmu-miR-466l-3p, mmu-miR-466l-5p, mmu-miR-466m-3p, mmu-miR-466m-5p, mmu-miR-466n-3p, mmu-miR-466n-5p, mmu-miR-466o-3p, mmu-miR-466p-3p, mmu-miR-466p-5p, mmu-miR-466q, mmu-miR-467f, mmu-miR-467g, mmu-miR-470-5p, mmu-miR-484, mmu-miR-487b-3p, mmu-miR-489-3p, mmu-miR-490-3p, mmu-miR-493-3p,
mmu-miR-495-3p, mmu-miR-499-5p, mmu-miR-501-5p, mmu-miR-504-5p, mmu-miR-5101, mmu-miR-5106, mmu-miR-5107-5p, mmu-miR-511-3p, mmu-miR-5110, mmu-miR-5113, mmu-miR-5114, mmu-miR-5120, mmu-miR-5123, mmu-miR-5125, mmu-miR-5126, mmu-miR-5127, mmu-miR-5130, mmu-miR-5132-5p, mmu-miR-5133, mmu-miR-5135, mmu-miR-539-3p, mmu-miR-539-5p, mmu-miR-541-5p, mmu-miR-543-3p, mmu-miR-546,
mmu-miR-590-3p, mmu-miR-665-3p, mmu-miR-669a-3-3p, mmu-miR-669a-3p, mmu-miR-669c-3p, mmu-miR-669d-5p, mmu-miR-669e-5p, mmu-miR-669f-3p, mmu-miR-669i, mmu-miR-669j, mmu-miR-669m-3p, mmu-miR-669m-5p, mmu-miR-669o-3p, mmu-miR-671-5p, mmu-miR-677-5p, mmu-miR-680, mmu-miR-687, mmu-miR-690, mmu-miR-6901-3p, mmu-miR-694, mmu-miR-6940-3p, mmu-miR-695, mmu-miR-697, mmu-miR-703, mmu-miR-706,
mmu-miR-708-5p, mmu-miR-709, mmu-miR-712-5p, mmu-miR-717, mmu-miR-721, mmu-miR-741-3p, mmu-miR-742-3p, mmu-miR-743a-3p, mmu-miR-743b-3p, mmu-miR-758-3p, mmu-miR-762, mmu-miR-7685-5p, mmu-miR-7a-5p, mmu-miR-7b-5p, mmu-miR-804, mmu-miR-875-5p, mmu-miR-876-5p, mmu-miR-877-5p, mmu-miR-882, mmu-miR-9-3p, mmu-miR-9-5p, mmu-miR-93-5p, mmu-miR-98-5p

microRNA set: gene expression (GO:0010467)
